# spinal cord disease

Organism: Homo sapiens
Source: Harmonizome dataset DISEASES Text-mining Gene-Disease Association Evidence Scores
Set type: disease
Association: gene-disease associations from automated text-mining of biomedical literature
Measurement: association by text-mining

Genes (306):
COL6A1, TMTC1, CD4, HBZ, SERPINH1, GNB1L, LTV1, AQP4, HSF4, HNRNPA1, CNTN2, AVPR2, MBP, SOD2, HLA-A, TNF, GALNS, BTK, DPYSL5, NSG2, DNTT, IDH2, ITFG1, PSME3IP1, IDH1,
POLDIP3, CENPV, CST7, IL2RA, FOXP3, RICTOR, AMPH, COL11A2P1, MPLKIP, TSSK4, MAP2, IL2, HLA-C, BCS1L, FECH, CASP3, FCSK, CREB1, B2M, IDS, SLC1A3, CD79A, MPO, RASA2, ACAN,
CD27, BMP2, IVL, LMNB1, CAT, ARHGAP17, ACP1, MMP9, ABCD1, NF1, GZMH, REXO4, IFNA1, HSPA4, ENO2, GPX5, GPX4, SLC1A2, MTR, PANX3, GPX1, BDNF, SLC1A1, RPL8, GDF6,
CD86, CXCL10, S100B, SLC22A9, NKX2-8, SACS, NCBP3, GDNF, HLA-B, ALB, IL6, GARS1, C9orf72, TARDBP, PTPN13, PITX1, XPO1, MON1A, ERVW-1, HEXA, NUMB, ELOVL1, KAT7, PDLIM2, CD68,
NCOA1, GSDMA, FAM120A, TAX1BP1, TAP1, PISD, IL4, IL21R, CHMP2B, TNFRSF18, RBPMS, SELL, COL11A2, SPP1, REXO2, IDUA, GLUL, ITGA4, STX3, TGFB1, SRP72, NOBOX, CCL3, HNRNPH1, CD6,
KLK8, DSC3, NPR2, SMUG1, PRF1, GRK4, CXCR3, HMGB1, JMJD6, DNER, NRP1, DYNLT1, SMN2, NEU1, BAX, TIMM13, SLC22A11, MMP2, SEMA6A, CBLIF, FASLG, CD69, CD80, CBL, AHSG,
CYREN, GDF3, AAAS, AIF1, ALPP, ARRB2, TP53, CTNNA2, PMP2, NELFCD, MTA1, TGM5, CRLF1, TRIM21, CASK, CCL2, IL17RB, CCDC34, TIMP2, IL10, CD58, IL1B, ALPG, PTH1R, ALPL,
TBPL1, MAP3K5, ACHE, IFNL3, SMN1, CCL11, HNRNPDL, JUN, SEM1, HNRNPA2B1, DPP6, TMEM106B, WDHD1, FCER2, IL1A, CHRNB1, CALB1, HNRNPC, TRIM37, TAC1, DCN, ERV3-1, PTMS, STIP1, PGM1,
IGF1, MAP4, PLVAP, ICAM1, GZMB, CP, FGF2, IL31RA, MGAM, SLC30A1, GFAP, ARHGEF1, CHRND, VDR, ANKRD11, RANBP2, TRIB1, TIA1, ELAVL4, NEFH, CLEC10A, PRX, GBP1, PRMT5, PQBP1,
MNX1, NT5C1A, CSF2, LAX1, CD244, IL15, LTA, FTH1, AKT1, SLC17A5, CHST14, CYS1, HOXA1, PEPD, FGFR2, ABHD14A, FUS, STIL, AQP8, LCAT, PVR, SALL1, IFIT1, RING1, CHMP2A,
ASPN, USF2, CKMT1A, CKMT2, MMD, EFNB1, CKMT1B, PMM2, FADS1, MAP1B, EDA, CHD7, NAIP, TRPV4, AQP5, APOLD1, CKB, HMGA2, CAMP, AR, CA3, ATP12A, ATP4A, ABCA1, NMU,
PNMA2, CKM, FBXO32, AMD1, FOXL2, PLEK, C1QBP, CST3, AFP, PGRMC1, FBL, SERPINA7, ANG, VCP, IMMT, PABPN1, MUSK, FBLL1, GHR, CD63, MYH6, MYOG, NFE2L2, CYGB, COL1A1,
MYOD1, FLNA, AIRE, PRRC2A, FGFR3, FGFR1
